Phenotype: abnormal left-right axis symmetry of the somites
Species: Mus musculus
Database: Mouse Genome Informatics, Mammalian Phenotype annotations of single-gene genotypes
Description: anomaly in the formation or development of the somites in relation to the left and right sides of the body
Identifier: MP:0005224
Synonyms: left-right asymmetry
Parent terms: is a abnormal somite development; is a abnormal left-right axis patterning

Genes whose perturbation gives this phenotype (6):
- Disp1 (dispatched RND transporter family member 1): Disp1<tm1Ptch>/Disp1<tm1Ptch> PMID:12421714
- Hes7 (hes family bHLH transcription factor 7): Hes7<tm1Kag>/Hes7<tm1Kag> PMID:11641270
- Notch1 (notch 1): Notch1<tm1Con>/Notch1<tm1Con> PMID:7789282
- Pbx1 (pre B cell leukemia homeobox 1): Pbx1<tm1Mlc>/Pbx1<tm1Mlc> PMID:11566859
- Supt20 (SPT20 SAGA complex component): Supt20<Gt(RRK304)Byg>/Supt20<Gt(RRK304)Byg> PMID:16751104
- Zic3 (zinc finger protein of the cerebellum 3): Zic3<tm1Bca>/Zic3<tm1Bca> PMID:16397896; Zic3<tm1Bca>/Y PMID:16397896
